Organism: Homo sapiens
Source: Harmonizome dataset DisGeNET Gene-Disease Associations
Set type: disease
Association: gene-disease associations curated from genetic association studies
Measurement: genetic association by data aggregation from genome-wide association and other genetic association studies

Genes (110):
IGFBP3, APOD, EPOR, MAGI2, MMP26, CHEK1, NPY, RMC1, DCTN4, MMP9, MYC, SPOP, ESR1, DUSP1, STS, RICTOR, PIK3CA, AMACR, FOXA1, CREB3L4, PTOV1, SIRT1, LMNA, ALDH1A1, STAT3,
TLR5, MIB1, RASSF1, SPINK1, RXRA, SQSTM1, TMPRSS2, F2RL2, SLC2A5, FAS, KMT2D, PIK3CG, NGF, PARD3, BRCA2, BCL2, CBX3, EZR, GDF15, PIK3CB, HMOX1, MKI67, CDKN3, ERG, CTNNB1,
GLB1, RBX1, TIMP4, DYNLL1, GDNF, CYP7B1, CTSH, ERBB2, ABCB1, ACTB, NUP62, TBC1D9, LPAR1, EGFR, DCN, ESR2, HPGDS, UXT, PYCARD, MCAM, TFAP2A, ANXA1, EDNRB, EAF2, SPP1,
KLK3, PSCA, SFRP2, PIK3CD, APRT, MET, GSTA1, DSPP, AGR2, ACKR3, RBP1, PIM1, SENP1, CAV1, IGFBP7, CFLAR, MMP13, LONP1, PTEN, PTGS2, SKP2, KHDRBS1, FGF13, AR, FASN,
CD44, TLR9, GSTP1, GTF2H1, TP53, TNFRSF1B, APC, ZEB1, MFAP1, MUTYH

Gene set: High-Grade Prostatic Intraepithelial Neoplasia
Link: https://www.disgenet.org/browser/0/1/0/C1168327
